# gga-miR-12274-5p

Organism: Gallus gallus
Source: miRDB v6.0
Method: targets predicted by MirTarget, scored from 50 to 100; a score above 80 is most likely real

Predicted targets, score 80 to 90 (270):
AAMDC, AAR2, ABCA2, ADAMTS5, ADAMTS6, ADARB2, ADAT1, ADCY5, ADPRHL1, ADRA2C, ADRB2, AGO1, ANKRD10, ANKRD26, AP1M1, ARHGAP19, ARHGAP20, ARHGAP25, ARHGAP39L, ARL3, ARMH4, ARPC5L, ARPP19, ATP6V1B2, ATXN2,
BAALC, BCL7A, BICD1, BRD1, BTAF1, C1GALT1, C1QL1, CAMSAP1, CAPN9, CAPZA2, CCDC43, CCL19, CCNYL1, CCR7, CD8A, CDC37L1, CEBPZ, CELF6, CGAS, CHAC1, CHMP2B, CHMP5, CHRNA5, CLIC5, CLOCK,
CNKSR2, COLQ, CPEB2, CPEB3, CREBRF, CRH, CSMD2, CTDSPL, CUL2, DAB1, DLL4, DMXL1, DNAJC16, DNAJC19, DNAJC6, DOCK11, DOCK7, DPP8, DUSP7, DYNLT3, EDA, EED, EIF4E3, ENTREP1, EPCAM,
EPHA5, EZH1, FAM199X, FAM217B, FAM81A, FNIP2, G0S2, GAS2L3, GCN1, GDE1, GEN1, GFER, GK2, GRIA3, GRM7, H6PD, HAGH, HAPSTR1, HDAC1, HELZ, HEPHL1, HGF, HIC2, HSPA4L, IARS,
ICA1, IFFO2, IL2RB, IL31RA, IL33R, INSR, ITGBL1, KALRN, KCNA6, KCTD20, KCTD7, KIF21A, KLHDC8A, KLHL18, KPNA3, KRT75L2, LIN28B, LIPT2, LOC101748913, LOC107051846, LOC121106448, LOC418927, LOC422442, LRIG1, LRRC32,
MAN1A2, MAT1A, MBNL2, MCM3AP, MED26, MEOX2, MPZL2, MRPS31, MSMO1, MTHFR, MTOR, MYEF2, MYLK, MYO1E, MYO5A, MYRIP, N4BP1, NANP, NATD1, NEXMIF, NFATC2, NKD1, NOS1, NPY5R, NT5DC3,
NTNG2, NUDT4, NUP50, ONECUT2, OPRL1, OSBPL3, PABIR2, PASD1, PCDH9, PCSK1, PDCD5, PDPK1, PDYN, PELI2, PHF19, PI4K2B, PIK3R1, PIM1, PLA2G4B, PLEKHB2, PLXNA2, PNISR, PPM1H, PPM1K, PPM1L,
PPP2R5C, PRKCZ, PTGFR, QKI, RAB11B, RAB23, RAB32, RAB9A, RAB9B, RAI14, RAPGEF6, RARB, RBM6, RCBTB2, RECQL5, RERG, RESF1, RGS8, RGS9, RIMKLB, RIOK3, RNASE6, RNF111, RORA, RPAIN,
RPS6KA3, RSPO1, RUBCN, SACK1F, SALL3, SARNP, SCRG1, SELENOI, SEMA6D, SERPINB2, SGK1, SHKBP1, SHROOM2, SIAH1, SIK1, SLC25A42, SLC35B1, SLC40A1, SLC45A3, SLC4A4, SLC6A11, SLK, SMNDC1, SMYD3, SNRK,
SNX24, SNX8, SREK1, SRPRA, SSH2, SSR1, STC1, STOX2, STXBP5, SYNE3, SYT14, TAB3, TEDC1, TMEM181, TMEM55A, TNFAIP3, TP53INP2, TPD52L2, TRIM23, TRIM47, TROVE2, TSC22D2, TSPAN17, TTC39B, UBN2,
UHMK1, UHRF1BP1, VAT1, WSB1, WWP1, XK, XKR6, YARS, YWHAH, YWHAQ, ZC3HC1, ZCCHC24, ZDHHC21, ZFYVE28A, ZMAT3, ZNF280D, ZNF292, ZNF367, ZNF652, ZNRF2

Predicted targets, score 90 to 100 (167):
TTC39A TBPL1 LYN SVEP1 FBXW7 CSDE1 PTPN3 KPNA6 HLF CNOT6L PTPN14 RNF10 TOMM34 FGF7 PPM1E POU2F1 CNTNAP1 CEP85L PCDH17 PHF13 PAK3 USPL1 RNF34 EMC2 PRKAR2A
ANKS1A ZBTB43 LURAP1L AVL9 KIF5C DDX3X TGFBR3 MTMR3 STXBP3 ALS2L DLL1 TMTC2 UBASH3B SCAF11 ZFHX4 ATG4B SYNGAP1 SNX16 UBXN7 UBR3 CCNE1 SEC24A CACUL1 TCEB1 CHD2
GPR63 KIAA0930 IHH BTRC NUFIP2 PAFAH1B1 EXPH5 ADAMTS3 TMEM120B ATP13A3 NEDD4 MFN2 CHIC1 KANK1 PHC3 SUCO MIEF1 SLC12A2 ACSL3 CCNJL GPAT3 DPP9 ETNK1 RASSF8 LYPLA2
LGI2 NBEAL1 IGSF9B ZFR2 ACBD5 DNMT3B SLIT2 SOS2 WIPI2 CHCHD3 E2F3 SPRY4 RELN DGKQ NSMF NOL4L RND1 TTPA STRADB FOXK1 UBE4B NEMP1 FEZ2 RNF43 ULK1
DCLK1 PTPRR SLC12A7 COL12A1 LSM11 NF1 TRMT9B RECK FAM78A USP3 PLPP1 SALL1 SYNRG RAB40B TMC7 PLXNA1 PTDSS1 KIF1B TOLLIP WEE1 AKT3 USP15 USP25 PAPPA SLC25A37
ZCCHC2 CDCA4 NXPE3 CAPN7 CDK17 JAG1 NAGPA JAKMIP3 SMAD7 MB21D2 IGDCC3 USP42 HVCN1 ARHGAP5 PLPP3 LRRTM1 RAD51B C1orf21 KIAA1958 ZCCHC6 IPO7 ABL2 RICTOR TFDP2 FANCI
SMURF1 SKI MOB4 PICALM RNF216 TLK1 TENM2 KL CCDC85C ERLIN2 PISD DPH3P1 SMAD7B SESN1 LOC419409 SLC4A8 IRS4

Transcript models since retired from RefSeq, score 80 or more (259):
XM_004940502, XM_015274385, XM_015292386, XM_015286513, XM_015281040, XM_015280698, XM_015284938, XM_015290450, XM_425086, XM_015277124, XM_015299075, XM_015278496, XM_015276519, XM_015288794, XM_015281836, XM_015283863, XM_004937723, XM_015294874, XM_015290455, XM_015290427, XM_015299079, XM_015274436, XM_015281831, XM_015278922, XM_015294839,
XM_004937722, XM_015291128, XM_015280065, XM_015288705, XM_415108, XM_015294841, XM_015291140, XM_015294875, XM_015291131, XM_004942746, XM_015277123, XM_415304, XM_015276873, XM_015291134, XM_015290860, XM_015290457, XM_015283854, XM_015279063, XM_015291947, XM_015282881, XM_015292248, XM_015279660, XM_015291941, XM_015280738, XM_015283382,
XM_015274392, XM_015282887, XM_420182, XM_015291943, XM_015294314, XM_015281048, XM_015294352, XM_015289410, XM_015282884, XM_015284514, XM_015280742, XM_421964, XM_015284940, XM_015275800, XM_015294096, XM_004941554, XM_425161, XM_015278708, XM_004939911, XM_004940602, XM_003642463, XM_015282888, XM_015278388, XM_015292610, XM_015276553,
XM_004940510, XM_015291143, XM_015291728, XM_015278444, XM_015281364, XM_015291139, XM_015284554, XM_015291937, XM_015283855, XM_015291945, XM_416008, XM_415406, XM_015291944, XM_015275926, XM_015291132, XM_004947756, XM_015283859, XM_015291127, XM_015292118, XM_015291781, XM_015285289, XM_015274425, XM_015281898, XM_015290433, XM_015300383,
XM_015290856, XM_004937731, XM_015297713, XM_015290855, XM_015282885, XM_015297239, XM_015291135, XM_015296519, XM_415651, XM_015289957, XM_004939910, XM_015299636, XM_015274401, XM_015290857, XM_015285434, XM_015294193, XM_015299634, XM_015288799, XM_015291130, XM_015285288, XM_015279757, XM_015274411, XM_015300127, XM_015282883, XM_015283984,
XM_418290, XM_015274407, XM_015288805, XM_015284937, XM_015282891, XM_015281029, XM_015282882, XM_015282892, XM_419698, XM_415936, XM_015290861, XM_426268, XM_004937725, XM_015291129, XM_015275297, XM_004940617, XM_004937283, XM_015274431, XM_015275300, XM_015290451, XM_015287486, XM_015283860, XM_004935339, XM_015300478, XM_015277284,
XM_015299077, XM_004937533, XM_015301124, XM_004947452, XM_015276556, XM_015291942, XM_015287487, XM_015299078, XM_015281819, XM_015283749, XM_015296321, XM_015288813, XM_015300200, XM_015281832, XM_015290449, XM_015290375, XM_015274443, XM_015299072, XM_015293823, XM_015284942, XM_004935338, XM_015281043, XM_015292067, XM_004940501, XM_015300399,
XM_015299635, XM_004940500, XM_424684, XM_015282794, XM_004942673, XM_004939917, XM_015300479, XM_015275298, XM_015274382, XM_015300124, XM_015282889, XM_015276393, XM_015279663, XM_015284212, XM_015274440, XM_004941065, XM_015284939, XM_015275283, XM_015300384, XM_015292784, XM_015294376, XM_015291986, XM_015281838, XM_015291145, XM_001235392,
XM_015282793, XM_015294840, XM_015290266, XM_015300476, XM_015289832, XM_001234658, XM_420892, XM_015275798, XM_015281935, XM_015290456, XM_015275797, XM_015287489, XM_015301620, XM_004934760, XM_015280746, XM_015290453, XM_004937284, XM_015291146, XM_015282890, XM_422773, XM_015299073, XM_004934761, XM_015281900, XM_015296153, XM_015282886,
XM_004947757, XM_015290822, XM_015300475, XM_015282814, XM_015281833, XM_015276555, XM_015278953, XM_015294195, XM_015291940, XM_004940506, XM_004934455, XM_015284829, XM_015300400, XM_415178, XM_015290428, XM_015294199, XM_015277630, XM_015276394, XM_015289011, XM_015283011, XM_015302242, XM_015291136, XM_015286387, XM_015274396, XM_004940505,
XM_015281061, XM_015284941, XM_015294842, XM_015280066, XM_015281936, XM_015276619, XM_015282815, XM_015286386, XM_015283857
